Organism: Homo sapiens
Source: miEAA, miRTarBase mature

microRNAs (1):
- hsa-miR-218-5p

microRNA set: BRF2
